Organism: Homo sapiens
Source: singleCellBase
Tissue: Brain

Markers, PMID 31619793 (37):
HMGB2 MDK CCKBR RAB31 LRP2 EF5 COL2A1 CCL2 RPLP0 GJA1 DAPL1 DLK1 FRZB CRABP2 GYG1 SPHK1 SFRP2 CCND1 ID3 SIX6 ALDH1A1 RORB RP11-89K21.1 RCN1 PAX6
CRABP1 PRDX6 XIST MEST LMAN1 ISY1 CYP1B1 SPARC PRSS23 ANP32B MAB21L1 SPP1

Cell type: Nsc, Brain
Papers: Organoid single-cell genomic atlas uncovers human-specific features of brain development
